Set: TG(20:4(8Z,11Z,14Z,17Z)/20:2n6/o-18:0)
Species: Homo sapiens
Database: Harmonizome dataset HMDB Metabolites of Enzymes
Link: http://www.hmdb.ca/metabolites/HMDB55625
Set type: metabolite
Association: protein-metabolite associations by manual literature curation
Measurement: association by literature curation

Genes (34):
APOA1, APOA4, APOA5, APOB, APOC3, APOE, CD36, CEL, CES1, CETP, CPT1A, CPT1B, CPT2, DGAT1, DGAT2, LIPA, LIPC, LIPE, LIPF, LIPG, LPL, MGLL, MOGAT1, MOGAT2, MOGAT3,
MTTP, P4HB, PLB1, PNLIP, PNLIPRP1, PNLIPRP2, PNPLA3, PNPLA4, SLC27A1
